Nudcd3
Mus musculus, miEAA, miRTarBase mature

microRNAs (9):
mmu-miR-17-5p mmu-miR-183-5p mmu-miR-26a-5p mmu-miR-301b-3p mmu-miR-3065-5p mmu-miR-324-3p mmu-miR-329-3p mmu-miR-362-3p mmu-miR-463-3p
